# small intestine primordium

Organism: Drosophila melanogaster
Source: Alliance of Genome Resources curated wild-type expression

A(n) primordium that develops into some embryonic small intestine. It develops from some hindgut proper primordium.

Genes expressed here (16):
- bbg (big bang): (embryonic stage 14, RNA in situ) PMID:16423565; (embryonic stage 11, RNA in situ); 8 more
- byn (brachyenteron): (embryonic stage 13, RNA in situ) PMID:11784087
- CG1463 (uncharacterized protein): (embryonic stage 11, RNA in situ); (embryonic stage 12, RNA in situ)
- CG4914 (uncharacterized protein): (embryonic stage 12, RNA in situ); (embryonic stage 11, RNA in situ)
- Cyp28a5 (Cytochrome P450 28a5): (embryonic stage 11, RNA in situ); (embryonic stage 12, RNA in situ)
- Doc1 (Dorsocross1): (embryonic stage 11, RNA in situ); (embryonic stage 12, RNA in situ)
- drm (drumstick): (embryonic stage 11, RNA in situ); (embryonic stage 12, RNA in situ)
- fkh (fork head): (embryonic stage 11, RNA in situ); (embryonic stage 12, RNA in situ)
- hh (hedgehog): (embryonic stage 13, RNA in situ) PMID:11784087
- mRpS31 (mitochondrial ribosomal protein S31): (embryonic stage 11, RNA in situ); (embryonic stage 12, RNA in situ)
- Pde11 (Phosphodiesterase 11): (embryonic stage 11, RNA in situ); (embryonic stage 12, RNA in situ)
- RhoGEF64C (Rho guanine nucleotide exchange factor at 64C): (embryonic stage 11, RNA in situ); (embryonic stage 12, RNA in situ)
- RpL3 (Ribosomal protein L3): (embryonic stage 11, RNA in situ); (embryonic stage 12, RNA in situ)
- Ser (Serrate): (embryonic stage 13, RNA in situ) PMID:11784087
- Tsf2 (Transferrin 2): (embryonic stage 11, RNA in situ); (embryonic stage 12, RNA in situ)
- upd1 (unpaired 1): (embryonic stage 13, RNA in situ) PMID:11784087; (embryonic stage 11, RNA in situ) PMID:22252491

Identifier: FBbt:00005504
Parent terms: is a developing embryonic structure; is a primordium; is a posterior ectoderm derivative; part of late extended germ band embryo; part of dorsal closure embryo
